Organism: Mus musculus
Source: Mouse Genome Informatics, Mammalian Phenotype annotations of single-gene genotypes

Genes whose perturbation gives this phenotype (3):
- Btbd7 (BTB domain containing 7): Btbd7<tm1.1Kmy>/Btbd7<tm1.1Kmy> PMID:28506999; Btbd7<tm1.1Kmy>/Btbd7<+> PMID:28506999
- Egfr (epidermal growth factor receptor): Egfr<tm1Rdk>/Egfr<tm1Rdk> PMID:10521784
- Mmp14 (matrix metallopeptidase 14 (membrane-inserted)): Mmp14<tm1Ktry>/Mmp14<tm1Ktry> PMID:15572153

Phenotype: abnormal submandibular gland branching morphogenesis
anomaly in the process in which the branching structure of the submandibular gland is generated and organized
Identifier: MP:0013542
Synonyms: abnormal branching involved in submandibular gland morphogenesis; abnormal submandibular gland ductal branching
Parent terms: is a abnormal submandibular gland development
